# tRNA-type intron splice site recognition and cleavage

Organism: Candida albicans SC5314
Source: Gene Ontology annotations
Aspect: biological process
Evidence codes: IBA biological aspect of ancestor

RNA processing that begins when the tertiary structure of a tRNA type intron is recognized, and ends when the endonucleolytic cleavage of the RNA at both the 5' and 3' splice sites occurs.

Genes annotated directly: involved in, IBA (4):
- CAALFM_C205670CA (tRNA splicing endonuclease subunit)
- CAALFM_C305800WA (tRNA splicing endonuclease subunit)
- SEN15 (Sen15p)
- SEN2 (tRNA splicing endonuclease subunit)

Identifier: GO:0000379
Parent terms: is a RNA processing; part of tRNA splicing, via endonucleolytic cleavage and ligation
